notochord formation
Xenopus laevis, Gene Ontology annotations

The formation of the notochord from the chordamesoderm. The notochord is composed of large cells packed within a firm connective tissue sheath and is found in all chordates at the ventral surface of the neural tube. In vertebrates, the notochord contributes to the vertebral column.

Identifier: GO:0014028
Parent terms: is a anatomical structure formation involved in morphogenesis; part of nervous system development; part of notochord morphogenesis
Aspect: biological process
Evidence codes: IEA electronic annotation; IMP mutant phenotype

Genes annotated directly (3):
- not.L (notochord homeobox L homeolog): acts upstream of or within, IMP PMID:11585804; IMP PMID:8626017; IEA
- not.S (notochord homeobox S homeolog): acts upstream of or within, IMP PMID:11585804; IEA
- qki.S (QKI, KH domain containing, RNA binding S homeolog): acts upstream of or within, IMP PMID:9303534
